ZNF814
Homo sapiens, miEAA, NPInter precursor

microRNAs (3):
hsa-mir-98, hsa-mir-451a, hsa-mir-26a-1
